Gene list: GOCC_CATSPER_COMPLEX
Species: Homo sapiens
Database: MSigDB 2026.2.Hs, GO cellular component
Description: CatSper complex
Exact source: GO:0036128

Members (14):
- HSPA2 (heat shock protein family A (Hsp70) member 2)
- CATSPERE (catsper channel auxiliary subunit epsilon)
- CATSPERD (catsper channel auxiliary subunit delta)
- CATSPER1 (cation channel sperm associated 1)
- EFCAB9 (EF-hand calcium binding domain 9)
- CATSPERT (catsper channel auxiliary subunit tau)
- CATSPER3 (cation channel sperm associated 3)
- CATSPERQ (catsper channel auxiliary subunit theta)
- CATSPERB (catsper channel auxiliary subunit beta)
- CATSPERZ (catsper channel auxiliary subunit zeta)
- CATSPERH (catsper channel auxiliary subunit eta)
- CATSPER2 (cation channel sperm associated 2)
- CATSPER4 (cation channel sperm associated 4)
- CATSPERG (catsper channel auxiliary subunit gamma)
